# vesicle organization (GO:0016050)

Organism: Caenorhabditis elegans
Source: WormEnrichr library GO Biological Process AutoRIF
Set type: genes linked to the term through PubMed papers that mention both

Genes (16):
- aex-3 (MAP kinase-activating death domain protein)
- cash-1 (Striatin N-terminal domain-containing protein)
- dlk-1 (Mitogen-activated protein kinase kinase kinase dlk-1)
- flp-11 (SPLDEEDFAPESPLQ-amide)
- gck-1 (Germinal center kinase 1;non-specific serine/threonine protein kinase)
- ida-1 (Receptor-type tyrosine-protein phosphatase-like ida-1)
- nlp-7 (Neuropeptide-like protein 7)
- ptrn-1 (Patronin (microtubule-binding protein) homolog)
- rab-3 (Ras-related protein Rab-3)
- rab-5 (small monomeric GTPase)
- rabx-5 (Rab5 GDP/GTP exchange factor)
- unc-31 (Calcium-dependent secretion activator)
- unc-5 (Netrin receptor unc-5)
- unc-6 (Netrin unc-6)
- unc-64 (Syntaxin-1A homolog)
- ykt-6 (synaptobrevin family protein)
